microRNA set: N-acyltransferase activity
Species: Mus musculus
Database: miEAA, miRPathDB GO Molecular function mature

microRNAs (9):
- mmu-miR-337-3p
- mmu-miR-344c-3p
- mmu-miR-764-3p
- mmu-miR-5124a
- mmu-miR-344-3p
- mmu-miR-5110
- mmu-miR-3086-3p
- mmu-miR-540-5p
- mmu-miR-207
